microRNA set: mitochondrial RNA processing
Species: Homo sapiens
Database: miEAA, miRPathDB GO Biological process mature

microRNAs (1):
hsa-miR-31-3p
